TFAP2A-17053090-MCF7-human
Homo sapiens, Harmonizome dataset ChEA Transcription Factor Binding Site Profiles

Study: PMID:17053090
Set type: transcription factor binding site profile
Association: gene-transcription factor binding site profile associations from low-throughput or high-throughput transcription factor functional studies
Measurement: association by data aggregation

Genes (1897):
A2ML1, AACS, AATF, ABCA6, ABCA7, ABCB9, ABCC4, ABCD2, ABCG1, ABCG4, ABHD3, ABTB2, ACAA2, ACAD10, ACAT1, ACKR5, ACOT9, ACOX1, ACSBG2, ACSM1, ACTR10, ACTR5, ACTR6, ADAMTS10, ADAMTS18,
ADAMTS20, ADAMTSL3, ADAT1, ADCY6, ADCYAP1, ADGRD1, ADGRE5, ADGRG2, ADGRG4, ADM, ADORA2A, ADORA2B, ADPGK, ADRA1D, ADRM1, AGAP2, AHNAK, AHSP, AJUBA, AKAP13, AKAP14, AKAP3, AKTIP, ALDH1A2, ALDH1L2,
ALDH3B1, ALDH6A1, ALDOA, ALG10, ALG9, ALKBH5, ALOXE3, ALPK3, ALX4, ALYREF, AMIGO2, AMOTL1, AMPD3, ANAPC7, ANKFY1, ANKRD10, ANKRD11, ANKRD12, ANKRD27, ANKRD29, ANKRD40, ANO1, ANO8, ANP32A, AOC2,
AP1G1, AP2A2, AP3S2, AP5S1, APBA3, APBB1, APLN, APOA1, APOL1, APOL3, APP, AQP9, ARAF, ARF3, ARFGAP1, ARFGAP2, ARFRP1, ARHGAP11A, ARHGAP17, ARHGAP20, ARHGAP23, ARHGAP35, ARHGAP4, ARHGAP6, ARHGAP9,
ARHGEF17, ARHGEF6, ARHGEF9, ARK2N, ARL11, ARL14EP, ARL17A, ARL6IP1, ARMC7, ARMCX6, ARMH4, ARPC3, ARR3, ARRB1, ARRDC4, ART5, ARX, ASB12, ASB16, ASB9, ASCC2, ASCL2, ASF1B, ASIC2, ASXL3,
ATF7IP, ATN1, ATP11C, ATP13A1, ATP2B3, ATP5MC2, ATP5MG, ATP6V0C, ATP8B4, ATP9A, ATP9B, ATRN, ATXN10, ATXN2, ATXN3, ATXN7L3, AURKC, AXL, B3GNT3, BACE1, BAZ2A, BBS4, BCAR1, BCL9L, BCLAF3,
BCO2, BCOR, BCR, BDKRB1, BDKRB2, BDNF, BEST2, BET1L, BHLHE41, BLOC1S6, BMF, BOD1L2, BOLA2, BORCS6, BPIFA1, BPIFB4, BPIFC, BRCA1, BRD1, BRD4, BRS3, BRWD1, BSCL2, BTBD3, BTBD7,
BTK, C1QTNF5, C1QTNF6, C21orf58, C21orf91, C3, CA12, CA5B, CABLES1, CABP5, CACNA1C, CACNA2D4, CACNG2, CACNG3, CALM1, CAMKK2, CAMTA2, CAPN3, CAPN6, CARD14, CARS1, CASP12, CATSPER2, CATSPERB, CAVIN1,
CBL, CBLL2, CBLN2, CBR3, CBX2, CBX8, CBY1, CCDC33, CCDC34, CCDC38, CCDC43, CCDC88C, CCKBR, CCL1, CCL11, CCL16, CCL17, CCL2, CCNB3, CCNE1, CCNL2, CCNQ, CCNT1, CCT2, CCT8,
CD226, CD276, CD2BP2, CD320, CD59, CD63, CD82, CDC25B, CDC27, CDC6, CDCA3, CDCA5, CDH11, CDH20, CDH22, CDH4, CDH5, CDK11B, CDK16, CDK8, CDKN1B, CDKN1C, CDKN3, CDR1, CDR2L,
CDRT4, CEACAM5, CEBPA, CEBPE, CEBPG, CECR2, CELF4, CENPI, CENPM, CEP128, CEP152, CEP164, CEP295, CEP83, CES5A, CETN2, CFAP161, CFAP251, CFAP53, CFL1, CFL2, CGB3, CHAMP1, CHD3, CHD4,
CHD6, CHD8, CHEK2, CHID1, CHM, CHMP1B, CHMP2A, CHMP4A, CHMP4B, CHORDC1, CHRDL1, CHRDL2, CHRNE, CHST14, CHST4, CHSY1, CIAO2B, CIDEA, CIDEB, CKB, CLASRP, CLDN14, CLDN2, CLEC4A, CLEC7A,
CLIC2, CLIC6, CLK3, CLN3, CLPB, CLPP, CLUL1, CMAS, CMKLR1, CMTM2, CNGB1, CNMD, CNOT1, CNOT12, CNOT2, CNOT3, CNTNAP4, COA4, COG1, COG4, COG8, COL18A1, COL1A1, COL4A1, COL4A2,
COL5A3, COLEC12, COPE, COQ8B, COQ9, CORO1C, CORO6, COX11, COX16, COX8A, COX8C, CPAMD8, CPNE1, CPNE2, CPNE8, CRIPTO3, CRLF2, CRLF3, CRTC1, CRTC3, CRX, CRY2, CRYBA1, CRYBB3, CSNK1E,
CSNK1G2, CSNK2A1, CSRP3, CST9, CSTF3, CSTL1, CT55, CTCFL, CTDNEP1, CTDSPL2, CTPS2, CTR9, CTRL, CTSC, CWC25, CX3CL1, CXCR3, CXCR5, CXorf38, CYB5A, CYB5R3, CYLD, CYP1A1, CYP27B1, CYP46A1,
CYP4F3, CYP4F8, CYSLTR1, CYTH4, DAAM1, DACH2, DAGLA, DAPK2, DAPK3, DAZAP1, DCAKD, DCPS, DCTN2, DCUN1D2, DCUN1D3, DCX, DDB1, DDHD1, DDI1, DDT, DDX11, DDX17, DDX23, DDX28, DDX39A,
DDX47, DDX55, DEAF1, DENND2B, DENND5A, DENR, DEPDC5, DERL3, DET1, DGAT2, DGCR8, DGKZ, DGLUCY, DHH, DHODH, DHPS, DHRS1, DHRS7, DHRS7B, DHX34, DHX35, DHX8, DIABLO, DIAPH3, DIPK2B,
DLEU7, DLG2, DLG3, DLG4, DLGAP5, DNAAF1, DNAH10, DNAH17, DNAH2, DNAH3, DNAH9, DNAI2, DNAJA3, DNAJA4, DNAJC14, DNAJC28, DNAJC3, DNAJC5, DNAJC7, DNAL1, DNHD1, DOCK9, DONSON, DOP1B, DPEP2,
DPF3, DPP8, DPP9, DRC7, DRP2, DSC2, DSCR9, DTNA, DTX3, DUOX1, DUOX2, DUSP14, DUSP9, DUT, DVL2, DYNC1H1, DYNC1LI2, DYNLL1, DYRK1A, EDNRB, EED, EEF2, EEF2K, EEF2KMT, EFL1,
EFNB1, EFS, EGLN2, EI24, EIF2AK4, EIF2S2, EIF3C, EIF3L, EIF4A1, EIF4ENIF1, EIF4G2, EIF6, ELAC1, ELANE, ELF1, ELF5, ELK1, ELMO3, EMC8, EMC9, EML2, EMP1, ENOX2, EOLA1, EPB41L1,
EPB41L3, EPCIP, EPN1, EPN3, EPOR, EPS15L1, EPYC, ERC1, ERH, ESCO1, ESF1, ESPL1, ESR2, ESRP2, ESYT1, ETFB, ETS1, EXD1, EXOC5, EXOSC5, EXOSC6, EYA2, FADS1, FAM156A, FAM161B,
FAM222B, FAM76B, FANCI, FAR1, FARP1, FARSA, FASN, FAT3, FBF1, FBLN5, FBXL20, FBXO31, FBXO33, FBXO34, FBXO46, FBXO7, FBXW10, FCAR, FCHSD2, FERMT1, FERMT2, FGD6, FGF13, FGF14, FGF16,
FGFR1OP2, FHOD3, FKBP1A, FLCN, FLII, FLNA, FLYWCH1, FMNL1, FMR1, FNBP4, FOXC2, FOXJ1, FOXP3, FREM2, FRMD6, FRMPD4, FTH1, FUNDC2, FUS, FXYD6, GABRA5, GABRE, GABRG3, GABRQ, GADD45B,
GAL, GALC, GALNS, GALNT1, GALNT18, GALNT8, GANAB, GAPDH, GART, GAS2L3, GAS6, GAS7, GATA1, GATA6, GATAD2A, GCGR, GCN1, GCNT3, GDF5, GDPD2, GEMIN4, GFAP, GGA1, GGA2, GGT7,
GIPC1, GIPC3, GIT1, GIT2, GJC1, GK, GLA, GLP2R, GMEB2, GMFG, GNAO1, GNAS, GNAZ, GNB1L, GNG2, GNGT2, GNPTAB, GNS, GOLGA3, GOLM2, GOSR2, GPATCH2L, GPC4, GPM6B, GPR101,
GPR108, GPR119, GPR139, GPR50, GPR84, GPRASP1, GPRASP2, GPRC5A, GPRC5C, GPRC5D, GPT2, GRAMD1A, GRAP2, GRB2, GREB1L, GREM1, GRIA4, GRIK5, GRN, GRP, GRPR, GRWD1, GSDMB, GSPT2, GSS,
GSTT2, GTF2H3, GTSF1L, GUCY2F, GVINP1, H19, HAGH, HASPIN, HBB, HCCS, HDAC5, HDAC6, HDAC7, HDDC3, HEBP1, HEPH, HEPHL1, HERC1, HES7, HIGD1B, HIPK3, HIRA, HIRIP3, HM13, HMBS,
HMGB3, HNF4A, HNRNPL, HNRNPM, HNRNPUL1, HNRNPUL2, HOMEZ, HORMAD2, HOXB2, HOXB3, HOXB5, HOXB6, HOXC10, HOXC12, HOXC8, HOXC9, HPRT1, HPS4, HROB, HS6ST3, HSBP1, HSD11B2, HSD17B12, HTATSF1, HTR2A,
HTR3A, HYDIN, HYOU1, ICE2, IDH3B, IFI30, IFT140, IGF1, IGFBP4, IGHG1, IGHG3, IGLC2, IGLV6-57, IGSF22, IKZF3, IKZF4, IL10RB, IL13RA1, IL13RA2, IL16, IL18BP, IL1RAPL1, IL1RAPL2, IL2RG, IL31,
IL4I1, IMP3, IMPA2, INO80, INPP5J, INPPL1, INTS2, INTS6L, IPO5, IQCN, IQSEC2, IRAG2, IRAK1, IRF9, ISL2, ISOC2, ITGA11, ITGA2B, ITGA3, ITGA7, ITGB3, ITGB4, ITGB7, ITGBL1, ITPR2,
ITSN1, JAM3, JOSD1, JPH2, JPT2, JUP, KARS1, KAT2A, KAT5, KATNAL2, KCNAB3, KCNC2, KCNE1, KCNH5, KCNJ1, KCNJ5-AS1, KCNN1, KCNQ1, KCTD1, KCTD10, KDELR3, KDM2A, KDM4D, KDM6B, KEAP1,
KIAA0753, KIF18A, KIF21A, KIF22, KIF23, KIF26A, KIR2DL1, KIR2DL3, KIR2DS4, KIRREL3, KIZ, KLF1, KLF8, KLHDC4, KLHL1, KLHL28, KLHL36, KLK2, KLK4, KLK5, KLK7, KLRK1, KMT5B, KMT5C, KNL1,
KNSTRN, KPNA3, KRABD4, KRT10, KRT14, KRT15, KRT18, KRT19, KRT2, KRT23, KRT28, KRT3, KRT34, KRT35, KRT7, KRT8, KRT85, KRT9, KRTAP10-3, KRTAP13-1, KRTAP13-3, KRTAP3-1, KRTAP4-2, KRTAP4-4, KRTAP4-8,
KRTAP5-1, KRTAP5-11, KRTAP5-6, KRTAP6-3, KRTAP9-4, KSR1, L3MBTL1, L3MBTL4, LACRT, LAMA3, LARGE1, LAT, LBP, LDHAL6B, LDOC1, LENG9, LEO1, LETMD1, LGALS13, LGALS2, LGALS4, LGI4, LHB, LHFPL1, LHX5,
LIG3, LIMK2, LINC00305, LINC00315, LINC00469, LINC00526, LINC02693, LINGO1, LIPC, LMAN1L, LMO1, LMO3, LMTK1, LNX2, LOXHD1, LPAR4, LPXN, LRIG3, LRP1, LRRC4C, LRRC57, LRRC74A, LRRK1, LSR, LTBP2,
LTBP3, LTBP4, LYSMD2, MAB21L1, MAF, MAGEA1, MAGEA9, MAGEB2, MAGEB3, MAGEC3, MAGEE1, MAGEL2, MALT1, MAP1LC3B, MAP2K1, MAP2K6, MAP3K12, MAP3K15, MAPK4, MAPK7, MARK2, MARK3, MB, MBD1, MBNL2,
MBNL3, MBP, MBTPS1, MC2R, MC3R, MC4R, MC5R, MCAM, MCF2L, MCM3AP, MCTP2, MCTS1, MED12, MED13L, MED16, MED24, MED31, MEFV, MEG3, MEIS2, METRNL, METTL16, MEX3B, MFAP1, MFAP4,
MFSD12, MGA, MGP, MIA2, MICAL2, MICAL3, MICU2, MID1, MID1IP1, MIDEAS, MIMS1, MINDY2, MIP, MIPEP, MLLT1, MLLT6, MLXIP, MLYCD, MMAB, MMP27, MMP28, MMP8, MNAT1, MOAP1, MOCOS,
MON1B, MPP1, MPPED2, MRC2, MRO, MROH8, MRPL12, MRPL17, MRPL39, MRPL51, MRTFA, MRTFB, MS4A2, MS4A4A, MSL3, MSN, MSRB3, MT1X, MT2A, MTA1, MTA2, MTCP1, MTHFD1, MTMR4, MTNR1B,
MTRF1, MTUS2, MUC15, MUC16, MUC2, MUC6, MUM1, MXRA5, MYADM, MYBBP1A, MYCBP2, MYF5, MYH10, MYH14, MYH2, MYH3, MYH7, MYH9, MYL9, MYO15A, MYO18A, MYO18B, MYO1C, MYO5B, MYO7A,
MYOCD, MYOM1, NAB2, NAGLU, NAGPA, NALCN, NAP1L2, NAPA, NAV2, NCAM1, NCF4, NCLN, NCOR2, NDP, NDRG3, NDRG4, NDUFAF1, NECAB2, NECAP1, NEDD4, NEDD4L, NEFH, NETO2, NF2, NFATC2,
NFE2, NFIX, NFYB, NHERF1, NKAIN4, NKAPP1, NKX2-1, NLE1, NLGN3, NLGN4X, NLRP1, NOD2, NOL4L, NOP2, NOP56, NOS1, NOS2, NOSIP, NOX5, NOXRED1, NPAS4, NPAT, NPC1, NPC2, NPEPL1,
NPFF, NR1D1, NR1H3, NR4A1, NRGN, NRIP2, NRTN, NRXN2, NSF, NTAN1, NTN3, NTN4, NTRK3, NTS, NUAK1, NUMA1, NUMBL, NUP160, NUP37, NUP88, NXF1, NXF2, NXF3, NXF4, NXN,
NXPE4, NXPH3, OGT, OLFM2, OLFM4, OLFML1, ONECUT2, OPCML, OR10A4, OR10G3, OR10G8, OR11H4, OR1A2, OR1D4, OR1E1, OR1E2, OR1S1, OR1S2, OR2AT4, OR2C1, OR2D2, OR2D3, OR3A3, OR3A4P, OR4A47,
OR4B1, OR4C13, OR4C15, OR4C16, OR4C3, OR4D1, OR4D10, OR4D5, OR4D6, OR4N2, OR4X1, OR4X2, OR51B4, OR51B5, OR51D1, OR51F2, OR51G1, OR51G2, OR51I1, OR51L1, OR51M1, OR52A4P, OR52B2, OR52E8, OR52K1,
OR52K2, OR52K3P, OR52M1, OR52N1, OR56A3, OR5A1, OR5AK2, OR5AS1, OR5AU1, OR5B17, OR5B3, OR5D14, OR5F1, OR5L2, OR5M11, OR6A2, OR6C3, OR6M1, OR6S1, OR6T1, OR7C2, OR7E18P, OR7G2, OR8A1, OR8B12,
OR8B2, OR8B3, OR8B8, OR8D2, OR8G5, OR8H1, OR8H2, OR8I2, OR8U3, OR9I1, OSBP, OSBP2, OSBPL1A, OSBPL2, OSER1, OSGEP, OTOP3, OTUD5, P2RX2, P2RY4, PA2G4, PACSIN2, PACSIN3, PANK2, PANX1,
PAPLN, PAPOLA, PARP16, PARP6, PATZ1, PAX6, PBDC1, PC, PCDH11X, PCDH17, PCDH20, PCDH8, PCED1A, PCGF2, PCNA, PCNX1, PCSK6, PCSK7, PCYT1B, PDCD5, PDE1B, PDE4C, PDE9A, PDHA1, PDS5B,
PDZD11, PDZRN4, PELI2, PELP1, PER1, PEX16, PEX26, PEX5, PFDN5, PFKFB1, PFN1, PHAF1, PHB2, PHC1, PHF12, PHF8, PHKG2, PHLDB1, PIAS2, PICALM, PIEZO1, PIGA, PIK3R2, PIM2, PIM3,
PIN4, PIP4K2B, PIP4K2C, PIP4P1, PIR, PITPNB, PITPNM1, PJA1, PKD1L3, PKIG, PKM, PKNOX2, PLCB2, PLCB4, PLCD3, PLCG1, PLCZ1, PLD2, PLEKHA7, PLEKHB1, PLEKHG3, PLEKHG4, PLEKHG6, PLEKHH1, PLET1,
PLP1, PLXNC1, PMEL, PMFBP1, PMP22, PNKP, PNMA3, PNPO, POC1B, POFUT2, POLA1, POLD3, POLDIP2, POLE, POLR2A, POLR2L, POLR2M, POLR3E, POU2F2, POU6F1, PPFIBP1, PPIP5K1, PPP1CC, PPP1R12A, PPP1R12C,
PPP1R13L, PPP1R16B, PPP1R1B, PPP2R1B, PPP2R3B, PPP2R3C, PPP2R5C, PPP2R5E, PPP5C, PPP6R1, PPP6R3, PPY2P, PRB3, PRG2, PRH1, PRICKLE3, PRIMA1, PRKAB1, PRKCG, PRKY, PRND, PROCR, PROKR2, PROSER1, PRPSAP1,
PRR12, PRR4, PRSS21, PSMC3, PSMC4, PSMC6, PSMD10, PSMD12, PSMD3, PTDSS2, PTGIR, PTOV1, PTPN11, PTPRA, PTPRB, PTPRM, PTPRR, PTPRS, PTS, PTTG1IP, PYM1, RAB22A, RAB27B, RAB38, RAB3D,
RAB3IL1, RAB43, RAB5IF, RAB6A, RAB8A, RABGGTA, RABL2B, RAC3, RAD51, RAD51D, RAG1, RANBP10, RAPGEF3, RARA, RARG, RASGRP4, RASL10B, RASL11A, RBBP6, RBBP8NL, RBM14, RBM39, RBM4B, RBMS2, RBX1,
RCBTB1, RCE1, RCOR1, RCVRN, RDH13, RDH16, RECQL, RELT, RENBP, RFPL1, RFX1, RFX4, RGMA, RHBDL3, RHEBL1, RHOF, RIN1, RIN3, RIPOR1, RIT2, RLBP1, RMDN3, RNASE11, RNASE4, RNASE9,
RNF111, RNF121, RNF128, RNF135, RNF138, RNF152, RNF157, RNF169, RNF213, RNF34, RNF6, ROBO3, RP2, RPA4, RPL17, RPL18A, RPL21, RPL23, RPL26, RPL27A, RPL3, RPL36AL, RPL38, RPL41, RPS16,
RPS17, RPS19, RPS27L, RRAGB, RRM1, RRP8, RSAD1, RSF1, RSL1D1, RTL5, RTN2, RTN3, RTN4R, RTN4RL2, RUNX1, RYR1, SACS, SAFB, SAFB2, SAMD10, SAMD14, SAMD4A, SAT1, SAXO6, SBF2,
SBNO1, SCAMP5, SCARF1, SCFD1, SCGB1A1, SCML1, SCN1B, SCN2B, SCN8A, SCNN1B, SCO2, SCPEP1, SCYL1, SCYL2, SDC4, SDK2, SEC23A, SEH1L, SELENOH, SELPLG, SEMA6D, SENP1, SEPHS2, SEPTIN4, SERF2,
SERPINA3, SERPINB13, SERPINB2, SERPIND1, SERPING1, SERTAD3, SETD3, SEZ6, SF3A1, SF3B2, SF3B3, SFI1, SGK2, SGTA, SH2D3A, SH3BGRL, SHF, SIAH1, SIDT2, SIGLEC10, SIGLEC9, SIK1, SINHCAF, SIPA1, SIRPB2,
SIX6, SKA2, SKA3, SLC10A2, SLC12A6, SLC13A5, SLC14A2, SLC15A4, SLC16A13, SLC16A2, SLC17A6, SLC1A2, SLC22A11, SLC24A3, SLC24A4, SLC24A5, SLC25A1, SLC25A11, SLC25A6, SLC35A2, SLC35C1, SLC35D4, SLC35E3, SLC35H1, SLC37A2,
SLC38A1, SLC38A2, SLC38A4, SLC38A5, SLC39A11, SLC39A13, SLC39A2, SLC39A3, SLC39A6, SLC3A2, SLC43A1, SLC43A2, SLC4A8, SLC67A1-AS, SLC6A13, SLC6A15, SLC6A2, SLC6A4, SLC7A9, SLC9A7, SLC9A8, SLITRK4, SLITRK5, SLN, SLTM,
SLX4, SMAD4, SMARCA1, SMARCD2, SMARCE1, SMG6, SMIM11, SMOX, SMPD3, SMYD4, SNAI1, SNAI3, SNAP25, SNAP29, SNAPC1, SNAPC5, SNRNP70, SNRPB2, SNU13, SNUPN, SNURF, SNX12, SNX19, SNX33, SNX5,
SORD, SOX5, SOX6, SPAG7, SPAG9, SPANXB1, SPATA13, SPATA19, SPATA25, SPATA32, SPATA8, SPATC1L, SPC24, SPECC1, SPEF1, SPIRE1, SPMAP2, SPO11, SPOP, SPRY3, SPSB2, SPTLC3, SREBF2, SRGAP1, SRMS,
SRRM2, SRSF1, SS18, SSH1, SSH2, SSRP1, SSTR1, ST13, ST3GAL2, ST3GAL4, STAB2, STAC3, STARD13, STARD6, STIP1, STK24, STK38L, STK4, STRN4, STT3A, STX10, STX5, SUGP2, SUGT1, SUOX,
SUZ12P1, SV2B, SYMPK, SYNE2, SYNE3, SYNGR1, SYP, SYT1, SYT16, SYT9, SYTL2, TAF10, TAF1D, TAF4, TAFA5, TAGLN, TANC2, TAS2R13, TAS2R14, TBC1D2B, TBCD, TBX22, TBX5, TCEAL4, TCEAL9,
TCL1B, TCL6, TCP11L2, TEAD2, TEAD4, TECR, TECTA, TEFM, TENM4, TEX13B, TEX2, TFDP1, TFF2, TGDS, TGIF2, TGIF2LX, TGM2, TGM5, THAP12, THRA, TICRR, TIGD3, TIMM17B, TIMM22, TIMM50,
TIMM8B, TIMP3, TK2, TLCD1, TLN2, TLR5, TLR8, TM2D3, TM4SF5, TM9SF1, TMC5, TMC6, TMCC3, TMCO5A, TMED1, TMED2, TMED3, TMED6, TMED8, TMEM100, TMEM102, TMEM11, TMEM184B, TMEM186, TMEM242,
TMEM25, TMEM255A, TMEM63C, TMEM74B, TMEM88, TMPRSS3, TMPRSS5, TMX4, TNFRSF19, TNFRSF1A, TNFSF13B, TNMD, TNNI3, TNNT1, TNP2, TNRC6C, TNS2, TOB2, TOMM34, TOMM40, TOP2A, TOP3A, TOX2, TP53BP1, TPCN2,
TPGS2, TPM1, TRA, TRAF4, TRAF6, TRAV20, TRIM3, TRIM47, TRIM48, TRIM65, TRIM66, TRIM68, TRMT1, TRMT2B, TRMT5, TRO, TRPC5, TRPM1, TRPV1, TSC22D3, TSFM, TSHZ2, TSHZ3, TSKU, TSPAN16,
TSPAN3, TSPYL2, TSR1, TSSK4, TTC17, TTC19, TTC7B, TTC8, TTYH2, TUB, TUBA8, TUBB6, TUBG2, TUFM, TULP3, TWF1, TXNDC11, TYMSOS, TYROBP, UACA, UBALD1, UBE2O, UBE2S, UBL4A, UBL5,
UBOX5, UBXN6, UCHL3, UFD1, UNC119, UNC13D, UQCRC2, URI1, USH1C, USP11, USP14, USP22, USP35, USP43, USP51, USPL1, UVRAG, UXT, VAMP1, VAMP7, VASP, VDR, VIPAS39, VKORC1, VPS13C,
VPS16, VPS18, VPS26C, VPS33A, VPS35, VPS36, VPS4B, VSIG2, VSIG4, VSTM2L, VTI1B, VTN, VWA5A, WARS1, WAS, WBP11, WDHD1, WDR18, WDR44, WDR59, WEE1, WFDC1, WFDC5, WFDC9, WNK1,
WNK3, WNK4, WNT10B, WNT11, WNT5B, WNT9B, WSB1, WT1, WWP2, XAB2, XPO4, XRRA1, YARS2, YBX3, YES1, YIPF6, YPEL4, ZBTB16, ZBTB21, ZBTB32, ZBTB44, ZCCHC14, ZCCHC2, ZDHHC15, ZFHX2,
ZFHX3, ZFP36L1, ZMAT1, ZMYM3, ZNF106, ZNF132, ZNF133, ZNF135, ZNF136, ZNF140, ZNF177, ZNF18, ZNF185, ZNF19, ZNF229, ZNF23, ZNF236, ZNF24, ZNF268, ZNF286A, ZNF287, ZNF331, ZNF335, ZNF337, ZNF341,
ZNF350, ZNF384, ZNF385A, ZNF41, ZNF416, ZNF419, ZNF420, ZNF423, ZNF444, ZNF446, ZNF471, ZNF48, ZNF500, ZNF516, ZNF528, ZNF532, ZNF536, ZNF546, ZNF551, ZNF559, ZNF562, ZNF563, ZNF565, ZNF566, ZNF574,
ZNF581, ZNF582, ZNF585B, ZNF587, ZNF592, ZNF597, ZNF609, ZNF641, ZNF667, ZNF668, ZNF75D, ZNF83, ZNF875, ZNHIT2, ZNHIT3, ZNRD2, ZNRF3, ZP1, ZPR1, ZSCAN18, ZSCAN2, ZZEF1
